AMER3
Homo sapiens, miEAA, miRTarBase mature

microRNAs (13):
- hsa-miR-1224-3p
- hsa-miR-1227-3p
- hsa-miR-1260a
- hsa-miR-1260b
- hsa-miR-188-3p
- hsa-miR-2116-3p
- hsa-miR-3156-3p
- hsa-miR-4252
- hsa-miR-4793-3p
- hsa-miR-6499-3p
- hsa-miR-6807-5p
- hsa-miR-6889-3p
- hsa-miR-7703
